Organism: Homo sapiens
Source: Orphanet rare diseases and associated genes

Associated genes (1):
- FAH (fumarylacetoacetate hydrolase): disease-causing germline mutation(s), PMID:20301688

Disease: Tyrosinemia type 1
A rare inborn error of tyrosine catabolism characterized by progressive liver disease, renal tubular dysfunction, porphyria-like crises and a dramatic improvement in prognosis following treatment with nitisinone.
Identifier: ORPHA:882
Parent terms: is a Disorder of tyrosine metabolism; is a Rare hereditary metabolic disease with peripheral neuropathy; is a Nephropathy secondary to a storage or other metabolic disease; is a Polymalformative genetic syndrome with increased risk of developing cancer; is a Rare metabolic liver disease; is a Rare disorder potentially indicated for liver transplant; is a Rare disorder potentially indicated for kidney transplant
